Organism: Homo sapiens
Source: ChEA3, ARCHS4 co-expression library
Content: the 300 genes whose expression follows the factor's most closely across public RNA-seq samples

Co-expressed genes (300):
SLC2A6, TRAF1, SLAMF7, IL1RN, ADORA2A, ACOD1, AMPD3, TNIP3, SERPINB2, CXCL8, PLAUR, CXCL3, CCR5, KMO, CCRL2, ICAM1, TNFAIP6, TNIP1, DRAM1, SRC, IL1B, NINJ1, EHD1, SOD2, NFKB2,
CD274, GPR84, CD68, TNF, CTSL, CD40, CTSZ, BCL2A1, PILRA, SQOR, IL6, ADA, IL27, ANXA5, NIPAL4, TNFAIP8, LHFPL2, EBI3, SLC15A3, SPHK1, SOCS3, IL36G, IRAK2, CD80, MMP9,
PLEK, LILRB4, SLC43A3, CD48, NFKBIE, IL4I1, PFKFB3, AQP9, GRAMD1A, IFI30, RNF19B, EMILIN2, SNX8, MCOLN2, BID, CLEC5A, OSGIN1, PIM3, CCL3, PLEKHO2, CCL3L3, PRELID2P1, RSAD2, MAN2B1, CLEC4E,
TRIP10, TOM1, RAB7B, KCNN4, TFEC, ZC3H12A, GPR132, SLAMF1, ISG20, MFSD2A, GRN, SLC7A11, IL15RA, CEBPB, CCL3L1, NRIP3, LILRB1, FLVCR2, PLA2G7, TPRA1, IER3, TNFSF9, PSTPIP2, SIGLEC1, ARL8B,
SLC39A8, PTGS2, CTSB, IRF5, SERPINB8, SGPP2, PPIF, INSIG1, LGMN, HLX, NSMAF, CAPG, IFI35, FCGRT, ATP13A3, SNX10, LACTB, CREG1, GPR68, TICAM1, TNFRSF1B, LILRB2, USP12, PSAP, RELB,
MGAT1, TM4SF19-DYNLT2B, SIGLEC9, SPSB1, SLC43A2, CXCL2, FUCA1, SEMA6B, ABTB2, KYNU, PTPN1, ACP5, P2RX4, FTL, UPP1, EMP3, SIRPA, LILRA3, CCR1, UBE2Z, TM4SF19, DHX58, GSTO1, IL7, RFTN1,
IFIH1, DUSP5, GM2A, MMP14, BATF, STX11, PLEKHM2, TYROBP, BCL3, DOT1L, PID1, METRNL, NR1H3, FPR3, CCL2, USP18, ATP6V1B2, ARHGAP31, IL10RA, PCNPP3, RAPGEF1, IL1A, ISG15, LILRB5, TALDO1,
CYB561A3, CYP1B1, TXN, PIK3R5, TNFAIP2, CCL7, TSPAN4, LGALS3, MMP19, CMPK2, LACC1, TRGV6, FTH1, SLC31A2, STAB1, HMOX1, GLA, LAPTM5, RPSAP50, IRF7, HCK, FOLR2, IFIT3, TDP2, AHRR,
LAMP1, TNFRSF8, CSF3, C1QA, MTF1, PLEKHO1, SLC7A7, GLIPR1, RAB35, ATF5, IDO1, LGALS9, MYO9B, CHMP4B, MAFG, ZC3H12C, IFI44, ATP6V1F, B4GALT5, PTX3, CD300C, SAMSN1, SLAMF8, SRXN1, OSCAR,
OAS2, CDKN1A, TRAF3, CDC42EP2, NR3C1, CTSD, TNFRSF14, LPXN, CLCF1, CD83, FERMT3, GPR137B, LAP3, TYMP, GSDME, ABCD1, MYO1G, ATP6V0B, LY96, GRINA, TMEM51, CD163, GBP1, ZNRF2, OAS1,
ADPRH, PLSCR1, COL23A1, FNIP2, FCER2, ARFGAP3, SNX9, PPP1R18, C1QC, SERTAD1, SMIM3, HLA-DRB1, ENG, TLR2, ARHGAP10, RNASE1, OGFR, TSLP, RIPK2, CD63, CD53, RGL1, CCL4, ADAMDEC1, RPS27P16,
DTX2, COMMD5, TAP1, M6PR, PGD, CD58, TMEM106A, NFKB1, RNF13, PML, ARHGEF2, NPC2, CHST7, ARPC5, PLD3, CMKLR1, GPNMB, CD163L1, EPSTI1, CD14, GAPDHP14, NAPA, FCAMR, GCH1, RASL11A

Transcription factor: MSC (musculin)
